Disease: familial cold autoinflammatory syndrome 4
Species: Mus musculus
Database: Rat Genome Database disease ontology annotations
Description: A familial cold autoinflammatory syndrome that is characterized by episodic high fevers, urticaria-like rash, and arthralgias starting at 2-3 months of age and often induced by cold-exposure that has material basis in autosomal dominant inheritance of heterozygous mutation in the NLRC4 gene on chromosome 2p22.
Identifier: DOID:0090065
Synonyms: FCAS4
Parent terms: is a autosomal dominant disease; is a familial cold autoinflammatory syndrome
Evidence codes: IAGP association of genotype and phenotype; ISO sequence orthology

Genes annotated directly (1):
- Nlrc4 (NLR family, CARD domain containing 4): IAGP from MouseDO; ISO from OMIM; ISO from ClinVar PMID:16199547
